# gamma-tubulin ring complex

Organism: Candidozyma auris
Source: Gene Ontology annotations
Aspect: cellular component
Evidence codes: IEA electronic annotation

A complex of gamma tubulin and associated proteins thought to be formed by multimerization of gamma-tubulin small complexes. An example of this structure is found in Schizosaccharomyces pombe.

Genes annotated directly (2):
- B9J08_005130: part of, IEA
- B9J08_003220: part of, IEA

Identifier: GO:0000931
Synonyms: gamma-TuRC
Parent terms: is a gamma-tubulin complex
